Organism: Homo sapiens
Source: Enrichr library Virus-Host PPI P-HIPSTer 2020
Set type: human proteins that interact, or are predicted to interact, with a virus or viral protein
Resource: http://phipster.org/

Genes (23):
ARHGEF11 ATM BAG3 CD8A DAAM1 DIAPH1 ENAH ESR1 EVL EZR FASLG FBXO11 FMNL1 KDM6B MEX3C NFATC4 PDE4D PFAS RAPH1 SRPK2 VARS1 WASF1 YLPM1

Set: Human gammaherpesvirus 8 K4 (gene: K4)
